norepinephrine transport
Homo sapiens, Harmonizome dataset GO Biological Process Annotations 2015

The directed movement of norepinephrine into, out of or within a cell, or between cells, by means of some agent such as a transporter or pore. Norepinephrine (3,4-dihydroxyphenyl-2-aminoethanol) is a hormone secreted by the adrenal medulla and a neurotransmitter in the sympathetic peripheral nervous system and in some tracts of the CNS. It is also the biosynthetic precursor of epinephrine. (Gene Ontology, GO_0015874)

Link: http://amigo.geneontology.org/amigo/term/GO:0015874
Set type: biological process

Genes (3):
NISCH, SLC22A1, SLC6A2
